Organism: Homo sapiens
Source: ChEA3 tissue library, brain
Content: genes co-expressed with the factor in samples of this tissue

Co-expressed genes (299):
RP5-996D20.3, KRT18P2, CTD-2027I19.2, CAPNS2, ZNF75BP, RP11-412B14.2, ACTL7A, GNAT2, ATRX, HAVCR1, LRGUK, FERMT2, RP11-348M3.2, RP11-259P15.4, RP11-497K15.1, STK17A, PSG1, RP5-905H7.10, JKAMP, DNTTIP2, ACTG1P16, CDC42EP3, SRPX2, SLC5A3, RP4-799P18.5,
RP3-520B18.1, SLC38A2, IL6R, MEIOB, ST6GALNAC3, AC092159.1, RUNX1, BRD8, AC006042.8, RP11-1280N14.3, RP11-351O1.4, C21orf140, FAM114A1, DPP8, ARSJ, CBR3, UMODL1, ARSI, AC013267.1, SUPV3L1, SAMSN1, DSCR8, RASSF3, DSTNP1, LUZP6,
VDAC2P1, AC093616.4, EPS8, DUXAP9, RP11-713H12.2, CLEC1A, RBMXL1, AIRE, PDGFC, MX2, ELK3, ACTA2, KRTAP11-1, EVI5, CH507-9B2.1, TAGLN, GAPDHP16, POLR2CP1, LAMC1, LPP, HSPD1P5, LRRN4, METTL21AP1, LLPHP2, PALLD,
AF121897.4, CEMIP, ENAH, SON, OSBP, RIPK4, UNC5CL, ITSN1, CH507-9B2.4, ADAM19, VASP, LIPI, VPS26C, P4HA3, TRAPPC10, EVA1C, S100A11, RP11-511I11.1, RPS26P5, VCL, AP000295.9, MIR1915HG, RPL30P2, B3GALT5, RPL18AP2,
DNAJC19P5, OSTCP8, ACSS3, CALD1, RBPMSLP, P4HA1, AP000322.53, CH507-396I9.3, PDXK, RPL12P9, RP11-365D23.4, PLOD2, ERG, SSR4P1, AF165138.7, RNGTTP1, TMEM97P1, PSME4, ABCG1, MAP3K7CL, RALGAPA1P1, ADARB1, CCDC80, PCBP3, HLCS,
FBXW11P1, CCL2, AMIGO2, GPR83, FSTL1, MYADM, ESCO1, PLAU, RP11-718M20.5, SLC44A1, PWP2, ZFP69, RPS26P4, DYRK1A, MRPL51P2, C2CD2, SLC25A1P5, UGGT2, PARGP1, MYOF, DNMT3L, ITGA11, SAT1, ITGB2, MYH9,
TNFRSF10D, NCAM2, TRAM2, URB1, TNFRSF10C, AGPAT3, RP11-472I20.5, ALPK2, BACE2, ANXA1, SEC22B, STAM2, RTL3, NXNL2, TIMM9P2, RP11-30B1.1, HMGN1P2, GLIPR1, KRTAP8-1, DCBLD2, MORC3, IFNGR2, KCNE1, CALU, TACR2,
BACH1, PLAT, IFNAR1, SIK1, LTBP2, ADAMTS5, CREB3L1, CARD10, RP11-187C18.4, QTRT2, RPS9P1, FBN1, ITGB1, NLGN4Y, CHMP1B2P, TRIM22, FDX1P2, ANXA2, RP11-524C21.1, LOX, GRAMD4P7, RP11-51L5.5, AP001425.14, MALT1, MCTP2,
RBM11, KB-1247B1.1, RP11-453N18.1, VMP1, TSPEAR, CSNK1G1, KRTAP7-1, TGFB1I1, WFDC12, PLGLB2, GALNT10, TPTEP1, CD164, LAMB1, RAB39A, GALNT5, RIMKLBP1, TRPM2, ICOSLG, RP11-759F5.1, COL1A1, ETS2, KRTAP6-1, COL6A2, RP11-889L3.4,
ACTN1, INTS6, TLN1, KLHDC7A, LAMA4, RALGAPA2, FN1, ZNF725P, ASPN, DTX2P1, LPCAT2, EMP3, TMEM50B, RP11-211A18.2, PRM1, RP11-2H8.3, UBASH3A, STEAP3, PRM2, FTCD, FANCB, IQGAP1, CAMK2D, TCP10L, LOXL2,
SPATA20P1, KRTAP19-8, SPMIP11, TRAPPC3L, CFI, TPT1P1, ANKRD52, PAX8, COL11A1, DPRXP5, RP11-1072C15.1, DNAJC28, B4GALT1, LGALS1, GNG12, AHR, COL4A1, USP25, OOEP, TPTE, IL10RB, CH507-152C13.3, RP11-713H12.1, CH17-64J14.4, TPRG1,
TMPRSS2, CCDC9B, SPOCD1, DAB2, RP11-753E22.3, F2RL1, INHBA, ADAM9, TARM1, STK38L, RIN2, MLPH, VNN3P, LINC03124, DSCR4, LIF, RPL7P58, H2BC1, CAVIN1, TGFB3, RAD17P1, RP11-727A23.1, ZNF299P, SMIM11

Transcription factor: RUNX2 (RUNX family transcription factor 2)
